Organism: Bos taurus
Source: Gene Ontology annotations
Aspect: biological process
Evidence codes: IEA electronic annotation

Genes annotated directly: involved in, IEA (72):
A0A3Q1LNF5, E1BCD7, F1MEC4, LOC107133172, OR51A24, OR51A3, OR51A4, OR51A42, OR51A42B, OR51A49, OR51A5, OR51A7, OR51A8, OR51A8B, OR51AB4, OR51AC4, OR51AG1, OR51D1, OR51E1, OR51E2, OR51F1, OR51F16, OR51F1B, OR51F2, OR51F23,
OR51F23D, OR51F4, OR51F5, OR51F5B, OR51F5C, OR51G2, OR51G4, OR51H1, OR51H5, OR51H8, OR51K2, OR51K7, OR51L15, OR51L16, OR51L1B, OR51L1C, OR51L22, OR51L4, OR51M1, OR51P1, OR51P1B, OR51Q1, OR51R1, OR51S1, OR51S1B,
OR51T1, OR51V1, OR51V1B, OR51V1D, OR51V21, OR51V22, OR52I11, OR52I1B, OR56A1, OR56A3, OR56A3G, OR56A3H, OR56A4E, OR56A9, OR56B2C, OR56B2E, OR56B42, OR56B42B, PLCG2, SYK, TFPI, TREM2

Further genes annotated to more specific terms (198):
ZFP36, UBE3A, IL36RN, CHMP5, BRINP3, RUVBL2, CASP9, TNFRSF1A, CCL27, RWDD1, GPLD1, SSTR5, GPBAR1, CD6, ESRRB, SSTR1, PTGER4, PF4, XBP1, CCR5, BRINP1, PTGER2, NR1H4, PTAFR, WNT5A,
PYCARD, PPBP, MGARP, NOD2, SLC5A5, AQP1, CXCL10, GSK3B, CYP26B1, CCDC62, NR3C1, NEUROD1, VDR, MED1, IL36G, CX3CR1, DDX5, RHOA, SPHK2, JAK2, RXRB, MMP8, PID1, YWHAH, PCK1,
TRIM41, AR, DNAJA1, CASP7, NR5A1, IRAK1, LYN, KLF9, LDLR, SSTR2, BPI, WNT7B, MIR431, ATP1A2, TICAM1, PTGFR, SNW1, LOC514978, ABHD2, RXRG, MYOG, ESRRG, POU4F2, TWF2, ALDH1A2,
LRP6, TRIP4, TRAF6, URI1, NFE2L1, NUGGC, POU4F1, ACOD1, ADCY1, EPHA3, EGFR, RELA, ESRRA, NCOA1, ANXA1, LDOC1, WBP2, PTCH1, MIR433, ANKRD1, NFKBIL1, A0AAF6YHR7, DAB2IP, PGR, CYP27B1,
SOX9, C16H1orf116, CD180, MGST1, KCNK4, SMO, SRC, ESR2, ABCB4, TLR4, INSIG1, GNG2, VIM, LBP, PAF1, ADCY5, PLSCR4, NRIP1, GNAI1, CD14, HMGB2, NCOA3, IRAK2, IL37, GPER1,
MYOD1, SCARB1, TICAM2, MTDH, NR1H3, NEDD4, SBNO2, PTK2B, INSIG2, ZFP36L2, MAP4K1, ZDHHC7, TMF1, NFKB1, PCK2, GNB1, RBFOX2, ABL2, MEF2C, CACTIN, IRAK3, ESR1, SHPK, ADAM15, CXCL9,
F1MPZ4, UBE2L3, PDE3A, KCNK10, TESC, CXCL5, OSR1, RXRA, ZC3H12A, PTK6, PARK7, CDON, TMSB4, VPS54, ZNF703, DAXX, H2AZ1, DGAT2, CXCL8, MIR342, KAT5, DGKQ, PABPN1, DDX17, CFTR,
CD200, HNF4G, IL1B, IL18, CTR9, IL1A, TNFAIP3, IRAK4, OSBPL7, NFKBIZ, A0AAF6ZDH4, UCP1, MIR224, LY96, NKX3-1, TNIP2, STRA8, TNIP1, IL10, TLR6, RAMP3, KDM4C, SPP1

GO term: cellular response to lipid
Any process that results in a change in state or activity of a cell (in terms of movement, secretion, enzyme production, gene expression, etc.) as a result of a lipid stimulus.
Identifier: GO:0071396
Parent terms: is a response to lipid; is a cellular response to chemical stimulus
Child terms with annotated genes: cellular response to sterol (8); cellular response to lipopolysaccharide (80); cellular response to retinoic acid (20); cellular response to vitamin D (5); cellular response to prostaglandin stimulus (6); cellular response to steroid hormone stimulus (59); cellular response to estradiol stimulus (18); cellular response to testosterone stimulus (2); cellular response to fatty acid (9); cellular response to triglyceride (1); cellular response to lipid hydroperoxide (1); cellular response to bile acid (4); cellular response to forskolin (6); cellular response to phorbol 13-acetate 12-myristate (3)
